HP_DECREASED_SERUM_CREATININE
Homo sapiens, MSigDB 2026.2.Hs, Human Phenotype Ontology

Decreased serum creatinine. An abnormally reduced amount of creatinine in the blood. [https://orcid.org/0000-0002-0736-9199]

Exact source: HP:0012101

Members (7):
- AVPR2 (arginine vasopressin receptor 2)
- FAM20A (FAM20A golgi associated secretory pathway pseudokinase)
- GALNT2 (polypeptide N-acetylgalactosaminyltransferase 2)
- GAMT (guanidinoacetate N-methyltransferase)
- GATM (glycine amidinotransferase)
- NFE2L2 (NFE2 like bZIP transcription factor 2)
- NT5E (5'-nucleotidase ecto)
